Gene list: PC(P-18:1(9Z)/18:3(9Z,12Z,15Z))
Species: Homo sapiens
Database: Harmonizome dataset HMDB Metabolites of Enzymes
Link: http://www.hmdb.ca/metabolites/HMDB11312
Set type: metabolite
Association: protein-metabolite associations by manual literature curation
Measurement: association by literature curation

Genes (72):
PLD6, PLSCR2, PEMT, PLSCR5, PLA2G2F, ATP9A, PCTP, PLA2G4A, PLD2, ATP11C, PITPNM3, LCAT, PLA2G2D, PLA2G2C, PCYT1B, LRAT, PITPNM2, PLA2G3, PLD4, LPCAT2, PLSCR4, PLA2G1B, ABCB4, PLSCR1, ATP10B,
ATP8B1, SGMS2, LPCAT1, APOA5, ATP10D, PLA2G2A, PLA2G6, PEBP1, ARFGAP1, CEPT1, PLA2G2E, PITPNM1, ATP8B4, PLB1, ATP8A1, SCGB1A1, CHPT1, PLA2G4B, PLD1, CHKA, ATP8A2, PLA2G4C, BDH1, PLA2G10, PLA2G4D,
PTDSS1, SGMS1, PNPLA6, PLCD3, PITPNB, ATP8B3, PLTP, LPCAT3, ATP11B, PLA2G5, PLSCR3, PITPNA, PLA2G12A, PLA2G4F, ATP11A, PEBP4, PLD3, PLA2G4E, ATP8B2, MOGAT2, ATP10A, PCYT1A
